Organism: Homo sapiens
Source: miEAA, miRPathDB WikiPathways mature

microRNAs (5):
- hsa-miR-134-3p
- hsa-miR-423-3p
- hsa-miR-625-5p
- hsa-miR-6805-5p
- hsa-miR-7114-5p

microRNA set: Glycine Metabolism
